LINC01490
Homo sapiens, Enrichr library lncHUB lncRNA Co-Expression

Set type: genes whose expression correlates most with the named gene across public RNA-seq samples
Resource: https://amp.pharm.mssm.edu/lnchub/

Genes (100):
- AFF3 (ALF transcription elongation factor 3)
- AGL (amylo-alpha-1,6-glucosidase and 4-alpha-glucanotransferase)
- ARSD (arylsulfatase D)
- ATP6AP1 (ATPase H+ transporting accessory protein 1)
- ATRNL1 (attractin like 1)
- AUTS2 (activator of transcription and developmental regulator AUTS2)
- BMPR1B (bone morphogenetic protein receptor type 1B)
- BRAF (B-Raf proto-oncogene, serine/threonine kinase)
- CCDC144A (coiled-coil domain containing 144A)
- CCDC59 (coiled-coil domain containing 59)
- CCDC83 (coiled-coil domain containing 83)
- CDH7 (cadherin 7)
- CEP15 (centrosomal protein 15)
- CERS6 (ceramide synthase 6)
- CLNK (cytokine dependent hematopoietic cell linker)
- COX6C (cytochrome c oxidase subunit 6C)
- CPB1 (carboxypeptidase B1)
- CTPS2 (CTP synthase 2)
- DCLK1 (doublecortin like kinase 1)
- DGKI (diacylglycerol kinase iota)
- DNAJC12 (DnaJ heat shock protein family (Hsp40) member C12)
- ELAPOR2 (endosome-lysosome associated apoptosis and autophagy regulator family member 2)
- ELOA2 (elongin A2)
- EPB41 (erythrocyte membrane protein band 4.1)
- FCRLB (Fc receptor like B)
- FSIP1 (fibrous sheath interacting protein 1)
- GABRA1 (gamma-aminobutyric acid type A receptor subunit alpha1)
- GASK1B (golgi associated kinase 1B)
- GDAP1 (ganglioside induced differentiation associated protein 1)
- GPATCH2 (G-patch domain containing 2)
- GSE1 (Gse1 coiled-coil protein)
- H4C14 (H4 clustered histone 14)
- H4C15 (H4 clustered histone 15)
- HDC (histidine decarboxylase)
- HS6ST3 (heparan sulfate 6-O-sulfotransferase 3)
- IL20 (interleukin 20)
- INPP4B (inositol polyphosphate-4-phosphatase type II B)
- ITPR2 (inositol 1,4,5-trisphosphate receptor type 2)
- KAT6B (lysine acetyltransferase 6B)
- KCNC2 (potassium voltage-gated channel subfamily C member 2)
- KCNJ3 (potassium inwardly rectifying channel subfamily J member 3)
- KCTD6 (potassium channel tetramerization domain containing 6)
- KDM4B (lysine demethylase 4B)
- KIAA0319L (KIAA0319 like)
- LARP4 (La ribonucleoprotein 4)
- LIN7A (lin-7 cell polarity scaffold A)
- LRRC53 (leucine rich repeat containing 53)
- LRRC63 (leucine rich repeat containing 63)
- LRRC9 (leucine rich repeat containing 9)
- LRRIQ3 (leucine rich repeats and IQ motif containing 3)
- MACIR (macrophage immunometabolism regulator)
- MAN2A1 (mannosidase alpha class 2A member 1)
- MARCHF4 (membrane associated ring-CH-type finger 4)
- MBTPS2 (membrane bound transcription factor peptidase, site 2)
- MINDY2 (MINDY lysine 48 deubiquitinase 2)
- MOB1B (MOB kinase activator 1B)
- MSH4 (mutS homolog 4)
- NECAB1 (N-terminal EF-hand calcium binding protein 1)
- NFYB (nuclear transcription factor Y subunit beta)
- NHERF1 (NHERF family PDZ scaffold protein 1)
- NKAIN1 (sodium/potassium transporting ATPase interacting 1)
- OR10G2 (olfactory receptor family 10 subfamily G member 2)
- OR1B1 (olfactory receptor family 1 subfamily B member 1)
- OR1L8 (olfactory receptor family 1 subfamily L member 8)
- PABIR1 (PP2A Aalpha (PPP2R1A) and B55A (PPP2R2A) interacting phosphatase regulator 1)
- PCDH19 (protocadherin 19)
- PDIK1L (PDLIM1 interacting kinase 1 like)
- PLCZ1 (phospholipase C zeta 1)
- POLR3B (RNA polymerase III subunit B)
- PPM1L (protein phosphatase, Mg2+/Mn2+ dependent 1L)
- PTPRQ (protein tyrosine phosphatase receptor type Q)
- REEP5 (receptor accessory protein 5)
- RIMS4 (regulating synaptic membrane exocytosis 4)
- RNF152 (ring finger protein 152)
- SCAMP1 (secretory carrier membrane protein 1)
- SLC15A5 (solute carrier family 15 member 5)
- SLC16A7 (solute carrier family 16 member 7)
- SLC30A8 (solute carrier family 30 member 8)
- SMC5 (structural maintenance of chromosomes 5)
- SPMIP2 (sperm microtubule inner protein 2)
- STEAP4 (STEAP4 metalloreductase)
- STPG2 (sperm tail PG-rich repeat containing 2)
- SUB1 (SUB1 regulator of transcription)
- SYT10 (synaptotagmin 10)
- TCF21 (transcription factor 21)
- THAP2 (THAP domain containing 2)
- THSD7A (thrombospondin type 1 domain containing 7A)
- TMBIM6 (transmembrane BAX inhibitor motif containing 6)
- TMEM150C (transmembrane protein 150C)
- TRAPPC2 (trafficking protein particle complex subunit 2)
- TRIM36 (tripartite motif containing 36)
- TSPAN13 (tetraspanin 13)
- UBE2F (ubiquitin conjugating enzyme E2 F (putative))
- UNC13C (unc-13 homolog C)
- VAV3 (vav guanine nucleotide exchange factor 3)
- VPS13B (vacuolar protein sorting 13 homolog B)
- YTHDF2 (YTH N6-methyladenosine RNA binding protein F2)
- ZNF703 (zinc finger protein 703)
- ZNF91 (zinc finger protein 91)
- ZNF92 (zinc finger protein 92)
